# protein acetylation

Organism: Arabidopsis thaliana
Source: Gene Ontology annotations
Aspect: biological process
Evidence codes: IDA direct assay; IMP mutant phenotype

The addition of an acetyl group to a protein amino acid. An acetyl group is CH3CO-, derived from acetic [ethanoic] acid.

Genes annotated directly (4):
- HAC5 (histone acetyltransferase of the CBP family 5): acts upstream of or within, IMP PMID:17144897
- HAC12 (histone acetyltransferase of the CBP family 12): acts upstream of or within, IMP PMID:17144897
- AT5G16800 (Acyl-CoA N-acyltransferases (NAT) superfamily protein): acts upstream of or within, IDA PMID:32548857
- HAC1 (histone acetyltransferase of the CBP family 1): acts upstream of or within, IMP PMID:17144897

Further genes annotated to more specific terms (10):
AT1G24040, AT2G06025, AT1G72030, AT1G26220, AT4G19985, AT5G58450, AT2G39000, AT1G03150, AT4G28030, NSI

Identifier: GO:0006473
Synonyms: protein amino acid acetylation
Parent terms: is a protein acylation
Child terms with annotated genes: N-terminal protein amino acid acetylation (11); peptidyl-lysine acetylation (8)
